BCR
Homo sapiens, Harmonizome dataset PhosphoSitePlus Substrates of Kinases

breakpoint cluster region. A reciprocal translocation between chromosomes 22 and 9 produces the Philadelphia chromosome, which is often found in patients with chronic myelogenous leukemia. The chromosome 22 breakpoint for this translocation is located within the BCR gene. The translocation produces a fusion protein which is encoded by sequence from both BCR and ABL, the gene at the chromosome 9 breakpoint. Although the BCR-ABL fusion protein has been extensively studied, the function of the normal BCR gene product is not clear. The protein has serine/threonine kinase activity and is a GTPase-activating protein for p21rac. Two transcript variants encoding different isoforms have been found for this gene. [provided by RefSeq, Jul 2008] (NCBI Entrez Gene Database, 613)

Link: http://www.ncbi.nlm.nih.gov/gene/613
Set type: kinase
Association: substrate-kinase associations from low-throughput or high-throughput phosphoproteomics data
Measurement: association by data aggregation

Genes (3):
YWHAZ, YWHAQ, AFDN
